# N-terminal protein amino acid methylation

Organism: Pseudomonas aeruginosa PAO1
Source: Gene Ontology annotations
Aspect: biological process
Evidence codes: IDA direct assay

The methylation of the N-terminal amino acid of a protein.

Genes annotated directly (1):
- pilD (type 4 prepilin peptidase PilD): involved in, IDA PMID:23255525

Identifier: GO:0006480
Parent terms: is a protein methylation; is a N-terminal protein amino acid modification
